Disease: congenital myopathy 26
Species: Saccharomyces cerevisiae S288C
Database: Alliance of Genome Resources disease annotations
Description: A congenital myopathy characterized by limb muscle weakness and mild motor delay apparent from infancy that has material basis in heterozygous mutation in the TUBA4A gene on chromosome 2q35.
Identifier: DOID:0061257
Synonyms: CMYO26
Parent terms: is a autosomal dominant disease; is a congenital myopathy
Evidence codes: IEA electronic annotation

Associated genes (2):
- TUB1 (alpha-tubulin TUB1): implicated via orthology, IEA based on TUBA4A (Hsa)
- TUB3 (alpha-tubulin TUB3): implicated via orthology, IEA based on TUBA4A (Hsa)
